GeneRIF Biological Term Annotations
Organism: Homo sapiens
Source: Harmonizome
Statements describing functions of genes distilled from biomedical publications

## mycobacteriosis
Genes: IFNGR1, TNC

## pzi
Genes: PROZ, SERPINA10

## sns
Genes: EPAS1, GNAS, UCP1

## myotonia
An involuntary and painless delay in the relaxation of skeletal muscle following contraction or electrical stimulation. (Human Phenotype Ontology, HP_0002486)
Genes: ACTA1, CLCN1, CNBP, G6PC3, MSTN, SCN4A

## cecum
The first part of the large intestine, forming a dilated pouch into which open the ileum, colon, and appendix vermiformis. (BRENDA Tissue and Enzyme Source Ontology, BTO_0000166)
Genes: CDH1, CDH17, SATB2

## musashi
Genes: BCL2L2, CDKN1A, MSI1

## fgfr3c
Genes: FGF1, FGF2, FGF9, FGFR3

## sw962
Genes: EGFR, PTGS1, PTGS2

## palms
Genes: DKK1, KRT9, SPINK9

## mir148a152
Genes: IGF1R, IRS1, MIR148A, MIR152

## mir301
Genes: MIR301A, MIR301B, SKA2

## panp
Genes: PIANP, PILRA

## ss18ssx
Genes: IGF1R, LHX4, SS18, SSX1, SSX2

## skd1
Genes: CHMP4A, CHMP4B, PDCD6IP, VPS4A, VPS4B

## hepoxilin
Genes: ABCC2, ALOX12, ALOX12B

## ingested
Genes: CDC42, GCG, GHRL, PTX3

## mir487a
Genes: ABCG2, MIR487A

## mir542
Genes: BIRC5, MIR542

## p27600
Genes: CDK9, MCL1

## scg
Genes: CASP8, CXCL8, KCNQ2, KCNQ3

## mir502
Genes: MIR502, KMT5A

## palmaris
Genes: ITGB1, SELPLG

## s65c
Genes: APOE, HFE

## e1e4
Genes: MAPK1, SRPK1, TGM3

## mir30b3p
Genes: ADAR, ARHGAP26, MIR30B, MIR573

## repaglinide
Genes: ABCC8, CYP2C8, IGF2BP2, KCNJ11, NAMPT, SLCO1B1

## keratolytic
Genes: CTSB, FDFT1

## sod201
Genes: GSTP1, SOD2

## dynorphin
Genes: DNM1, DST, OPRK1, PDYN, TAC3

## wh1
Genes: WAS, WIPF1

